Organism: Arabidopsis thaliana
Source: Gene Ontology annotations
Aspect: molecular function
Evidence codes: IBA biological aspect of ancestor; IDA direct assay; IEA electronic annotation

Genes annotated directly (4):
- FAO3: enables, IDA PMID:15358540; IDA PMID:18396913; IEA; IBA
- AT4G28570 (Long-chain fatty alcohol dehydrogenase family protein): enables, IEA
- AT4G19380 (Long-chain fatty alcohol dehydrogenase family protein): enables, IEA
- AT1G03990 (Long-chain fatty alcohol dehydrogenase family protein): enables, IEA

GO term: long-chain-alcohol oxidase activity
Catalysis of the reaction: 2 long-chain alcohol + O2 = 2 long-chain aldehyde + 2 H2O.
Identifier: GO:0046577
Synonyms: fatty alcohol oxidase activity; long-chain fatty alcohol oxidase activity
Parent terms: is a oxidoreductase activity, acting on the CH-OH group of donors, oxygen as acceptor
